Monoatomic Anion Channel Activity (GO:0005253)
Homo sapiens, Enrichr library GO Molecular Function 2026

Set type: genes annotated to a Gene Ontology molecular function
Resource: http://www.geneontology.org/

Genes (68):
ANO1, ANO10, ANO2, ANO3, ANO4, ANO5, ANO6, ANO7, ANO8, ANO9, APOL1, AQP6, BEST1, BEST2, BEST3, BEST4, BSND, CCT8L2, CFTR, CLCA1, CLCA2, CLCA4, CLCC1, CLCN3, CLCN4,
CLCN7, CLCNKA, CLCNKB, CLIC1, CLIC2, CLIC3, CLIC4, CLIC6, DCD, FXYD1, FXYD3, GABRB2, GABRG2, GPHRA, GPHRB, LRRC8A, LRRC8B, LRRC8C, LRRC8D, LRRC8E, MCOLN1, MCOLN3, MFSD8, OCA2, P2RX5,
PANX1, SLC17A3, SLC17A6, SLC17A7, SLC17A8, SLC1A4, SLC26A11, SLC26A7, SLC26A8, SLC26A9, SLC5A8, TMEM87A, TTYH1, TTYH2, TTYH3, VDAC1, VDAC2, VDAC3
